Organism: Homo sapiens
Source: Enrichr library GO Biological Process 2026
Set type: genes annotated to a Gene Ontology biological process
Resource: http://www.geneontology.org/

Genes (14):
DOT1L, RB1, RNF220, TRIM6, POU4F1, NSD1, NIBAN2, GATA3, POU4F2, ZC4H2, SOX11, H1-0, IGF1, ZBTB7A

Gene list: Regulation of Transcription Regulatory Region DNA Binding (GO:2000677)
